# 19266279-Table1

Organism: Homo sapiens
Source: Harmonizome dataset GeneSigDB Published Gene Signatures
Set type: PubMedID
Association: gene-PubMedID associations by PubMedID of publication reporting gene signature
Measurement: association by data aggregation

Genes (16):
CDKN3, DLGAP5, CENPU, KPNA2, CTPS1, CKAP2, SMC2, RRM2, TPX2, H2AZ1, NUSAP1, MELK, CDK1, ZWILCH, CBX7, CEP55

Study: PMID:19266279
Link: http://genesigdb.org/genesigdb/signaturedetail.jsp?signatureId=19266279-Table1
